Organism: Homo sapiens
Source: Harmonizome dataset Reactome Pathways 2014
Set type: pathway

Genes (29):
AAAS, KPNA1, KPNB1, NUP107, NUP133, NUP153, NUP155, NUP160, NUP188, NUP205, NUP210, NUP214, NUP35, NUP37, NUP42, NUP43, NUP50, NUP54, NUP58, NUP62, NUP85, NUP88, NUP93, NUP98, POM121,
RAE1, RANBP2, SEH1L, TPR

Gene list: Transport of Ribonucleoproteins into the Host Nucleus
Link: http://www.reactome.org/PathwayBrowser/#/R-HSA-168271
